GO term: establishment of protein localization
Species: Sus scrofa
Database: Gene Ontology annotations
Description: The directed movement of a protein to a specific location.
Identifier: GO:0045184
Synonyms: establishment of protein localisation; protein positioning; protein recruitment
Parent terms: is a establishment of localization
Child terms with annotated genes: protein targeting (118); protein transport (523); establishment of protein localization to extracellular region (47); establishment of protein localization to juxtaparanode region of axon (1); establishment of protein localization to organelle (217); establishment of protein localization to membrane (146)
Aspect: biological process
Further genes annotated only to more specific terms: 636
Evidence codes: IBA biological aspect of ancestor; IEA electronic annotation

Genes annotated directly (1):
- CEP55 (centrosomal protein 55): involved in, IBA; IEA

Genes annotated directly: involved in, IEA (15):
ANK3, AP1M2, AP4E1, CHMP2A, ELFN1, ELFN2, FRMPD1, HINFP, KIF13A, MCC, MDM2, NLGN1, PHLDB2, PML, PRICKLE1
